Glycosuria
Homo sapiens, Harmonizome dataset DisGeNET Gene-Phenotype Associations

An increased concentration of glucose in the urine. (Human Phenotype Ontology, HP_0003076)

Link: https://www.disgenet.org/browser/0/1/0/C0017979
Set type: phenotype
Association: gene-phenotype associations curated from genetic association studies
Measurement: genetic association by data aggregation from genome-wide association and other genetic association studies

Genes (50):
ABCC8, ALDOB, APPL1, ATP7B, BLK, CEL, CERKL, CLCN5, COA8, COX10, COX14, COX20, COX6B1, COX8A, CTNS, EHHADH, EIF2AK3, ETFA, ETFB, ETFDH, FAN1, FASTKD2, GATA6, GCK, GYS2,
HNF1A, HNF1B, HNF4A, INS, ITGAD, KCNJ11, KLF11, LMNA, N4BP1, NEUROD1, NSMCE2, PAX4, PDX1, PET100, PLAGL1, SCO1, SLC16A12, SLC2A2, SLC34A1, SLC5A1, SLC5A2, STAT3, TACO1, TCF7L2, ZFP57
